Set: NPR1
Species: Homo sapiens
Database: Harmonizome dataset Pathway Commons Protein-Protein Interactions
Description: natriuretic peptide receptor 1. Guanylyl cyclases, catalyzing the production of cGMP from GTP, are classified as soluble and membrane forms (Garbers and Lowe, 1994 [PubMed 7982997]). The membrane guanylyl cyclases, often termed guanylyl cyclases A through F, form a family of cell-surface receptors with a similar topographic structure: an extracellular ligand-binding domain, a single membrane-spanning domain, and an intracellular region that contains a protein kinase-like domain and a cyclase catalytic domain. GC-A and GC-B function as receptors for natriuretic peptides; they are also referred to as atrial natriuretic peptide receptor A (NPR1) and type B (NPR2; MIM 108961). Also see NPR3 (MIM 108962), which encodes a protein with only the ligand-binding transmembrane and 37-amino acid cytoplasmic domains. NPR1 is a membrane-bound guanylate cyclase that serves as the receptor for both atrial and brain natriuretic peptides (ANP (MIM 108780) and BNP (MIM 600295), respectively).[supplied by OMIM, May 2009] (NCBI Entrez Gene Database, 4881)
Link: http://www.ncbi.nlm.nih.gov/gene/4881
Set type: interacting protein
Association: protein-protein associations from low-throughput or high-throughput protein-protein interaction data
Measurement: association by data aggregation

Genes (346):
ABCA1, ABCA9, ABCB1, ABRA, ACACA, ACACB, ACTC1, ADAMTS20, ADNP, AGK, AGPAT1, AHNAK, AHNAK2, AIFM2, AJAP1, ALPK3, ANLN, AP4B1, ARFGAP1, ARG1, ARID4B, ARID5B, ATF7IP, ATM, ATP5F1C,
ATP5PO, ATP6V1D, BAHCC1, BEGAIN, BICD2, BICRA, BPTF, BRD10, BRWD1, BUB1, BUB1B, C4A, CACNA1G, CALCOCO1, CALCOCO2, CALD1, CAVIN3, CBFB, CCM2L, CDC26, CDC42EP1, CDK5RAP2, CDV3, CENPV, CEP170,
CEP55, CFAP91, CFL1, CHAF1B, CKAP4, CLEC11A, CLSTN1, CNOT11, CNOT4, CNTN5, CPSF2, CROCC, CSF1, CSMD2, CTBP1, CTR9, CYBA, CYP2U1, DACT1, DDX24, DDX47, DDX51, DENND3, DENND6B, DHX58,
DIP2B, DIRAS2, DNAH8, DNAJB12, DPM1, DSN1, DUSP15, DYNC1LI1, DYNLRB1, EHHADH, ELFN1, EP400, EPC1, EPS15L1, ERBIN, ERP44, ETV3, ETV6, EXOSC1, FAF2, FAM117B, FANCM, FASTKD1, FERMT3, FLNA,
FN1, FOSL2, FOXC2, FRMD6, FRMPD4, FZD10, FZR1, GABRR1, GEMIN5, GFPT1, GPR158, GSK3B, GTF3C4, H1-1, H2AC4, H2AZ1, H2BC14, H3-3A, HADHB, HCFC2, HIRA, HK1, HMMR, HNRNPC, HNRNPU,
HOXA10, HOXB5, HSD17B4, HSPB1, IGF2BP2, IL16, IL1B, IMMT, INSM1, IQGAP3, ITGAL, JUN, KALRN, KANK2, KARS1, KCNG3, KIAA0319, KIF12, KIF20B, KIFC1, KLF10, KMT2A, KNL1, LBX2, LCN12,
LGALS1, LGALS7B, LIMS1, LOX, LRP1B, LUZP1, MAGEB10, MAGI1, MAP1A, MAP3K1, MAP3K5, MAP3K7, MAP7D1, MAST4, MATN4, MAX, MCF2L2, MCM4, MCTP2, MED12L, MFHAS1, MIB1, MIDEAS, MIS12, MRGBP,
MRPL14, MRTFA, MTRF1, MUC3A, MUC5AC, MYC, MYO18A, MYO1D, NAIP, NAV3, NCOR1, NCOR2, NCSTN, NDC80, NFIL3, NOMO2, NPC1L1, NPPA, NPPB, NPPC, NPTX2, NRDC, NSL1, NUF2, NUP98,
OBSCN, ODF2L, OPHN1, OTUD4, PADI2, PALD1, PCBP2, PCM1, PDHA2, PDLIM4, PDS5B, PFDN2, PGD, PHF20, PHF6, PHKA2, PIBF1, PITX2, PKM, PLA2G4A, PLEKHH1, PLOD2, PMF1, PML, POLG,
POLR3A, POP4, PPA2, PPIP5K2, PPP2R3B, PREX2, PRG4, PRKACA, PRKAR1B, PRKG1, PRR11, PRRC2A, PSEN1, PSMA3, PSMC1, PSMD2, PTBP1, QPCTL, RAB11FIP5, RAD50, RAG1, RALGAPA1, RBFA, RBFOX2, RBM10,
RBM39, RCN1, RFX7, RIMS2, RPL26L1, RPP30, RPRD2, RPS16, RPS2, RPS21, RPS27L, RRM1, RRP1B, RUNX1, RUNX2, SACS, SAMD9L, SBNO2, SDF4, SDHA, SEC11C, SERPINH1, SETX, SGF29, SGO2,
SH3RF1, SHANK2, SHE, SIPA1L3, SLC25A10, SMARCA5, SMC6, SMTN, SMYD4, SNAP29, SNAPIN, SNRPD2, SNRPF, SNX19, SPATA31H1, SPC24, SPC25, SQOR, ST6GALNAC6, SUCLG1, SUCLG2, SYNE1, TAF2, TBL2, TDG,
TENM2, TEX2, TMEM131L, TMPRSS11A, TNFRSF18, TNPO1, TNR, TNS2, TPH1, TPP1, TRABD2A, TRAK1, TRAP1, TRPM1, TRRAP, TUBA4A, TUBB3, TUBB6, TUFM, TXN, UBA1, UBA52, UBC, UBTF, UQCRFS1,
USP10, USP36, USP48, WDFY3, WIPF1, XKRX, XYLT1, YAF2, ZBTB18, ZBTB40, ZC3H18, ZC3H7B, ZFHX3, ZNF106, ZNF354B, ZNF541, ZNF586, ZNF703, ZNF740, ZWINT, ZZEF1
